GO term: notochord morphogenesis
Species: Canis lupus familiaris
Database: Gene Ontology annotations
Description: The process in which the anatomical structures of the notochord are generated and organized. The notochord is a mesoderm-derived structure located ventral of the developing nerve cord. In vertebrates, the notochord serves as a core around which other mesodermal cells form the vertebrae. In the most primitive chordates, which lack vertebrae, the notochord persists as a substitute for a vertebral column.
Identifier: GO:0048570
Parent terms: is a embryonic organ morphogenesis; part of notochord development
Child terms with annotated genes: notochord formation (1)
Aspect: biological process
Evidence codes: IEA electronic annotation

Genes annotated directly (1):
- PPP1R35 (protein phosphatase 1 regulatory subunit 35): involved in, IEA

Further genes annotated to more specific terms (1):
- CRB2 (crumbs cell polarity complex component 2)
